Organism: Drosophila melanogaster
Source: Alliance of Genome Resources disease annotations
Evidence codes: IEA electronic annotation

Associated genes (1):
- CG14882 (uncharacterized protein): implicated via orthology, IEA based on MTRR (Hsa)

Disease: homocystinuria-megaloblastic anemia cblE type
An amino acid metabolic disorder characterized by failure of cells to incorporate methyltetrahydrofolate into methionine and somewhat variable features that include delayed psychomotor development, hypotonia, megaloblastic anemia, homocystinuria, and hypomethioninemia that has material basis in homozygous or compound heterozygous mutation in the MTRR gene on chromosome 5p15.31.
Identifier: DOID:0112255
Synonyms: functional methionine synthase deficiency type cblE; HMAE; HOMOCYSTINURIA-MEGALOBLASTIC ANEMIA, cblE COMPLEMENTATION TYPE; homocystinuria-megaloblastic anemia due to defect in cobalamin metabolism, cblE complementation type; Methylcobalamin Deficiency, CblE Type; Vitamin B12-Responsive Homocystinuria, CblE Type
Parent terms: is a autosomal recessive disease; is a Homocystinuria-Megaloblastic Anemia
